Gene list: Short Retina Rod Cell Outer Segment MP:0014336
Species: Mus musculus
Database: Enrichr library MGI Mammalian Phenotype Level 4 2024
Set type: genes associated with a phenotype
Resource: http://www.informatics.jax.org/

Genes (13):
- Rdh12 (retinol dehydrogenase 12)
- Elovl4 (ELOVL fatty acid elongase 4)
- Cyp4v3 (cytochrome P450, family 4, subfamily v, polypeptide 3)
- Chd7 (chromodomain helicase DNA binding protein 7)
- Grk1 (G protein-coupled receptor kinase 1)
- Gnat1 (G protein subunit alpha transducin 1)
- Crx (cone-rod homeobox)
- Pde6d (phosphodiesterase 6D, cGMP-specific, rod, delta)
- Cabp4 (calcium binding protein 4)
- Rho (rhodopsin)
- Stra6 (stimulated by retinoic acid gene 6)
- Mef2d (myocyte enhancer factor 2D)
- Cngb1 (cyclic nucleotide gated channel beta 1)
